Organism: Rattus norvegicus
Source: Gene Ontology annotations
Aspect: molecular function
Evidence codes: IBA biological aspect of ancestor; IDA direct assay; IEA electronic annotation; IMP mutant phenotype; IPI physical interaction; ISO sequence orthology; ISS sequence or structural similarity

Genes annotated directly (21):
- Ngfr (nerve growth factor receptor): enables, IPI with App PMID:19334058
- Hba-a1 (hemoglobin alpha, adult chain 1): enables, IDA PMID:11004532
- Grin1 (glutamate ionotropic receptor NMDA type subunit 1): enables, IDA (occurs in synaptic membrane; occurs in forebrain; positively regulates calcium ion transport into cytosol; occurs in synaptic membrane; occurs in forebrain) PMID:17308309
- Hsd17b10 (hydroxysteroid (17-beta) dehydrogenase 10): enables, IDA PMID:11023795
- Apbb2 (amyloid beta precursor protein binding family B member 2): enables, IEA; IBA
- Apoa1 (apolipoprotein A1): enables, IPI with UniProtKB:P05067-PRO_0000000093 PMID:9211985; ISO
- Atp1a3 (ATPase Na+/K+ transporting subunit alpha 3): enables, IDA (occurs in hippocampal neuron; happens during fully formed stage; occurs in cerebellar neuron; happens during fully formed stage) PMID:26224839; IPI with RGD:736021 PMID:26224839; ISO
- Gria3 (glutamate ionotropic receptor AMPA type subunit 3): enables, IPI with ComplexPortal:CPX-1134, Gria2 (occurs in hippocampal neuron; occurs in external side of plasma membrane) PMID:20032460; IEA
- Apba2 (amyloid beta precursor protein binding family A member 2): enables, IPI with RGD:736021 PMID:12196555; IBA
- Apba3 (amyloid beta precursor protein binding family A member 3): enables, IPI with RGD:736021 PMID:12196555; IBA
- Ide (insulin degrading enzyme): enables, IPI with App PMID:18411275
- Apbb3 (amyloid beta precursor protein binding family B member 3): enables, IPI with App PMID:9461550; IEA; IBA
- Apoe (apolipoprotein E): enables, IDA PMID:22138302; ISS; ISO
- Tgfb2 (transforming growth factor, beta 2): enables, ISS; ISO
- Marco (macrophage receptor with collagenous structure): enables, IMP (occurs in astrocyte; occurs in brain) PMID:15987691
- Hba-a2 (hemoglobin alpha, adult chain 2): enables, IDA PMID:11004532
- Gria2 (glutamate ionotropic receptor AMPA type subunit 2): enables, IPI with ComplexPortal:CPX-1134, Gria3 (occurs in hippocampal neuron; occurs in external side of plasma membrane) PMID:20032460; IEA
- Gria1 (glutamate ionotropic receptor AMPA type subunit 1): enables, IPI with ComplexPortal:CPX-1134 (occurs in hippocampal neuron) PMID:20032460; IEA
- Apba1 (amyloid beta precursor protein binding family A member 1): enables, IPI with RGD:736021 PMID:12196555; IBA
- Apbb1 (amyloid beta precursor protein binding family B member 1): enables, IPI with App PMID:9461550; IEA; IBA
- Pcsk1n (proprotein convertase subtilisin/kexin type 1 inhibitor): enables, IEA

Genes annotated directly: enables, IEA; ISO (13):
- Bace1 (beta-secretase 1)
- Cryab (crystallin, alpha B)
- Ephb2 (Eph receptor B2)
- Fzd4 (frizzled class receptor 4)
- Gsap (gamma-secretase activating protein)
- Itga2 (integrin subunit alpha 2)
- Pfdn4 (prefoldin subunit 4)
- Pfdn5 (prefoldin subunit 5)
- Pfdn6 (prefoldin subunit 6)
- Prnp (prion protein)
- Sorl1 (sortilin related receptor 1)
- Tm2d1 (TM2 domain containing 1)
- Trem2 (triggering receptor expressed on myeloid cells 2)

Genes annotated directly: enables, IBA; ISO (4):
- Itgb2 (integrin subunit beta 2)
- Itm2b (integral membrane protein 2B)
- Itm2c (integral membrane protein 2C)
- Msr1 (macrophage scavenger receptor 1)

Genes annotated directly: enables, ISO (29):
- Insr (insulin receptor)
- Fbxo2 (F-box protein 2)
- Gprasp2 (G protein-coupled receptor associated sorting protein 2)
- Olfm1 (olfactomedin 1)
- Ldlrap1 (low density lipoprotein receptor adaptor protein 1)
- Clstn1 (calsyntenin 1)
- Scarb1 (scavenger receptor class B, member 1)
- Fcgr2b (Fc gamma receptor 2B)
- Adrb2 (adrenoceptor beta 2)
- Cd36l1 (CD36 molecule like 1)
- Cst3 (cystatin C)
- Ager (advanced glycosylation end product-specific receptor)
- Tlr2 (toll-like receptor 2)
- Cd36 (CD36 molecule)
- Fzd5 (frizzled class receptor 5)
- Col25a1 (collagen type XXV alpha 1 chain)
- Chrna7 (cholinergic receptor nicotinic alpha 7 subunit)
- Pfdn2 (prefoldin subunit 2)
- Ldlrad3 (low density lipoprotein receptor class A domain containing 3)
- Pfdn1 (prefoldin subunit 1)
- Clu (clusterin)
- Cd74 (CD74 molecule)
- Dlgap3 (DLG associated protein 3)
- Lrp8 (LDL receptor related protein 8)
- Ldlr (low density lipoprotein receptor)
- Fpr2 (formyl peptide receptor 2)
- Calcr (calcitonin receptor)
- Pirb (paired Ig-like receptor B)
- LOC134486712 (platelet glycoprotein 4-like)

Shown not to apply (3):
- Kir3dl1 (killer cell immunoglobulin like receptor, three Ig domains and long cytoplasmic tail 1): enables, ISO
- Lrp2 (LDL receptor related protein 2): enables, ISO
- Pirb : enables, IDA PMID:24052308; ISO

GO term: amyloid-beta binding
Binding to an amyloid-beta peptide/protein.
Identifier: GO:0001540
Synonyms: beta-amyloid binding
Parent terms: is a peptide binding
